# RIZATRIPTAN

Organism: Homo sapiens
Source: Probes & Drugs

Targets (13):
- HTR3A (5-hydroxytryptamine receptor 3A): biochemical pActivity 5.4
- HTR1E (5-hydroxytryptamine receptor 1E): agonist; biochemical pActivity 6.8
- HTR1D (5-hydroxytryptamine receptor 1D): agonist; biochemical pActivity 7.9; cellular pActivity 8.02
- HTR1B (5-hydroxytryptamine receptor 1B): agonist, partial agonist; biochemical pActivity 6.9; cellular pActivity 7.39; drug target
- HTR7 (5-hydroxytryptamine receptor 7): agonist
- HTR2B (5-hydroxytryptamine receptor 2B): biochemical pActivity 4.92; cellular pActivity 4.85
- HRH1 (histamine receptor H1): biochemical pActivity 5.24; cellular pActivity 4.7
- ADRA2C (adrenoceptor alpha 2C): biochemical pActivity 4.68
- HTR1F (5-hydroxytryptamine receptor 1F): agonist; biochemical pActivity 6.6
- HTR3B (5-hydroxytryptamine receptor 3B): biochemical pActivity 5.4
- HTR2A (5-hydroxytryptamine receptor 2A): biochemical pActivity 5.1; cellular pActivity 5.11
- HTR1A (5-hydroxytryptamine receptor 1A): agonist; biochemical pActivity 6.4; cellular pActivity 5.5
- HTR2C (5-hydroxytryptamine receptor 2C): biochemical pActivity 5.1
